Organism: Mus musculus
Source: singleCellBase
Tissue: Multiple tissues

Markers, PMID 32949498 (8):
Cks1b Hmgb2 Mki67 Pclaf Plac8 Stmn1 Top2a Tubb5

Cell type: Dividing cells, Multiple tissues
Papers: Generation of a p16 Reporter Mouse and Its Use to Characterize and Target p16 high Cells In Vivo
